Gene list: DNA Double Strand Break Response
Species: Homo sapiens
Database: Harmonizome dataset Reactome Pathways 2024
Link: https://reactome.org/PathwayBrowser/#/R-HSA-5693606
Set type: pathway
Association: protein-pathway associations from curated pathways
Measurement: association by literature curation

Genes (61):
ABL1, ABRAXAS1, APBB1, ATM, BABAM1, BABAM2, BAP1, BARD1, BAZ1B, BRCA1, BRCC3, CHEK2, EYA1, EYA2, EYA3, EYA4, H2AX, H2BC1, H2BC11, H2BC12, H2BC12L, H2BC13, H2BC14, H2BC15, H2BC17,
H2BC21, H2BC26, H2BC3, H2BC4, H2BC5, H2BC9, H3-4, H4C1, HERC2, KAT5, KDM4A, KDM4B, KPNA2, MAPK8, MDC1, MRE11, NBN, NSD2, PIAS4, PPP5C, RAD50, RNF168, RNF8, RPS27A, SMARCA5,
SUMO1, TP53, TP53BP1, UBA52, UBB, UBC, UBE2I, UBE2N, UBE2V2, UBXN1, UIMC1
